Organism: Mus musculus
Source: Enrichr library MGI Mammalian Phenotype Level 4 2024
Set type: genes associated with a phenotype
Resource: http://www.informatics.jax.org/

Genes (19):
- Adamts9 (ADAM metallopeptidase with thrombospondin type 1 motif 9)
- Borcs6 (BLOC-1 related complex subunit 6)
- Brpf1 (bromodomain and PHD finger containing, 1)
- Casc3 (exon junction complex subunit)
- Cdk20 (cyclin dependent kinase 20)
- Colgalt1 (collagen beta(1-O)galactosyltransferase 1)
- Hacd2 (3-hydroxyacyl-CoA dehydratase 2)
- Immt (inner membrane protein, mitochondrial)
- Katnb1 (katanin p80 (WD40-containing) subunit B 1)
- Pax3 (paired box 3)
- Pofut2 (protein O-fucosyltransferase 2)
- Rab6a (RAB6A, member RAS oncogene family)
- Ranbp1 (RAN binding protein 1)
- Slc2a1 (solute carrier family 2 (facilitated glucose transporter), member 1)
- Tmem41b (transmembrane protein 41B)
- Tnf (tumor necrosis factor)
- Uba1 (ubiquitin-like modifier activating enzyme 1)
- Upf3a (UPF3 regulator of nonsense transcripts homolog A (yeast))
- Usp39 (ubiquitin specific peptidase 39)

Gene list: Abnormal Embryo Morphology MP:0014134
